# response to amyloid-beta

Organism: Homo sapiens
Source: Harmonizome dataset GO Biological Process Annotations 2025
Set type: biological process
Association: gene-biological process associations from curated gene annotations
Measurement: association by literature curation

Genes (46):
ABCC1, ADRB2, AGER, APP, ATP1A3, C1D, CACNA1A, CACNA1B, CACNA2D1, CACNB1, CALCR, CASP4, CD36, CDK5, CHRFAM7A, EPHA4, FCGR2B, FPR2, FYN, GJA1, GPRIN1, GRIN2A, GRM5, GSK3B, ICAM1,
IGF1, IGF1R, ITGA4, LGMN, MMP12, MMP13, MMP2, MMP3, MMP9, NGFR, NTRK1, PRNP, PSEN1, RAMP3, SNX6, SYK, TLR4, TLR6, TREM2, TYROBP, VCAM1

Link: http://amigo.geneontology.org/amigo/term/GO:1904645
